microRNA set: WP1602 Nicotine Activity on Dopaminergic Neurons
Species: Homo sapiens
Database: miEAA, miRWalk Pathways mature

microRNAs (27):
hsa-let-7b-5p hsa-let-7d hsa-miR-1-3p hsa-miR-101-3p hsa-miR-103a-3p hsa-miR-106a-5p hsa-miR-10a-5p hsa-miR-124-3p hsa-miR-125b-5p hsa-miR-132-3p hsa-miR-155-5p hsa-miR-16-5p hsa-miR-17-5p hsa-miR-186-5p hsa-miR-192-5p hsa-miR-196b-5p hsa-miR-215-5p hsa-miR-22-3p hsa-miR-26b-5p hsa-miR-30a-5p hsa-miR-331-3p hsa-miR-335-5p hsa-miR-365a-3p hsa-miR-589-3p hsa-miR-615-3p
hsa-miR-744-5p hsa-miR-769-5p
